GO term: protein homodimerization activity
Species: Canis lupus familiaris
Database: Gene Ontology annotations
Description: Binding to an identical protein to form a homodimer.
Identifier: GO:0042803
Parent terms: is a identical protein binding; is a protein dimerization activity
Aspect: molecular function
Evidence codes: IBA biological aspect of ancestor; IEA electronic annotation; ISS sequence or structural similarity

Genes annotated directly (2):
- PDE2A (phosphodiesterase 2A): enables, IBA; IEA
- PTH1R (parathyroid hormone 1 receptor): enables, ISS; IBA

Genes annotated directly: enables, IEA (381):
ABCB10, ABCB7, ABCB9, ABCD1, ABCD2, ABCG4, ACHE, ACOD1, ACOT7, ACP3, ACSL6, ACVR1, ADAM10, ADD2, ADRA2A, ADRB2, ADRB3, AGR2, AGXT, ALDH1A3, ALS2, APOA2, APOA4, APOE, APPL1,
APPL2, ARNT, ASMT, ATF2, ATF3, AXIN1, B2M, BANF1, BHLHE40, BHLHE41, BLM, BLTP3B, BMPR1A, BNIP3, C16orf89, CADM1, CALCOCO2, CAMK2A, CAMK2B, CARD8, CARD9, CARNMT1, CAT, CBS, CCDC88A,
CD247, CD4, CDADC1, CENPF, CEP131, CEP135, CEP43, CEP57, CER1, CGAS, CHEK2, CHKA, CHMP1A, CHMP4A, CHMP4C, CHUK, CIDEA, CIP2A, CISD2, CITED1, CNOT9, COL9A1, COQ9, CORO1A, CPOX,
CPQ, CREB3L3, CRPPA, CRYAB, CRYL1, CSF1, CSF1R, CUBN, DAPK3, DARS2, DCK, DCLRE1B, DDIT3, DGAT2, DGCR8, DGKD, DIAPH3, DNAAF19, DNPH1, DNTTIP1, DPY30, DPYD, DROSHA, DSCAML1, DSG2,
DST, ECT2, EFEMP2, ENDOG, ENG, EPHX2, EPRS1, ERBB4, ERN1, EXD2, EXT1, FAP, FBLN5, FBXO4, FCER1G, FECH, FIBIN, FLRT3, FOXP2, FOXP3, FZD4, FZD9, G6PD, GALE, GBP1,
GCA, GDF15, GDNF, GEN1, GGCT, GHR, GID8, GIMAP7, GLA, GLB1, GOLGA5, GOPC, GPD1, GPD1L, GREM1, GRHPR, GRM6, GRPEL1, GSS, HAND1, HAND2, HESX1, HEYL, HHEX, HIF1AN,
HIP1, HIP1R, HM13, HMGCS1, HMOX1, HNF4A, HOGA1, HOOK1, HPD, HSD11B1, HSD17B1, HSD17B4, HSP90AA1, HSPB8, HVCN1, IDH1, IKBKB, IKBKG, IKZF3, IL17D, IL17F, IL6R, IMPA1, INHBB, IRAK1,
IRAK2, IRF3, ISCU, JAM3, JAML, JCHAIN, KARS1, KCNH2, KHK, KIF20B, KIT, KLHL7, KLRF2, KMT2A, KYNU, LCT, LDB1, LOC119876865, LRP4, LRP6, LRRK2, LYRM4, MAP3K11, MAP3K13, MAP3K5,
MID1, MID2, MIGA2, MMAA, MMUT, MSH2, MSI1, MSTN, MTHFD1L, MTPAP, MTUS2, MVD, MYOD1, MYOM1, MYOM3, NACC2, NADK2, NAGA, NECTIN2, NECTIN3, NEUROG1, NFS1, NOD1, NOG, NOS2,
NPR3, NQO2, NR0B2, NR2C1, NR6A1, NTRK1, NUDT16, OXA1L, PADI2, PARP1, PAXX, PDCD10, PDCD6, PDGFC, PDGFRA, PDK2, PDXP, PECAM1, PEX11A, PGRMC1, PHETA1, PHETA2, PIP4K2A, PIP4K2B, PKD2,
PON1, PON2, POU3F3, PPCS, PRMT8, PRPH2, PRPS1, PRTFDC1, PSAP, PSMF1, PTPRO, PYCARD, RAB11FIP2, RAB11FIP3, RAB11FIP4, RABEP1, RAG1, RASIP1, RBM44, RBPMS2, RDH5, RELA, RIPK1, RNF40, ROM1,
RRAGA, RUVBL2, S100A13, S100A16, S100A5, S100P, SCARB2, SDCBP2, SDS, SEPTIN12, SERPINF2, SIRT6, SLC11A1, SLC25A14, SLC25A27, SLC26A5, SLC30A8, SLC33A1, SLC39A13, SLC3A2, SLC51A, SLC5A5, SLC8B1, SMAD4, SMCHD1,
SMIM1, SNRPC, SNX9, SP1, SPPL2B, SPPL2C, SPPL3, SRF, SRGAP2, SRM, ST6GAL1, STARD3, STARD3NL, STAT3, STC2, STK10, STK25, STK26, STOM, STUB1, SUPV3L1, TARBP2, TARS2, TBC1D22A, TBX15,
TENM1, TENM2, TENM3, TENM4, TERF1, TERF2, TERT, TFAP2B, TFAP4, TGFB2, THBS1, THRSP, TIMM10, TIMM9, TKT, TMEM132A, TMEM192, TMIGD1, TNNC1, TOX3, TP53BP2, TPCN1, TPD52L1, TPR, TREX1,
TRNT1, TSC2, TSG101, TSSK4, TTN, TWIST1, TYR, TYW5, UBA5, USF1, USF2, VAPB, VIL1, VPS25, VWA1, WDR54, WRN, WWTR1, XDH, XPA, XPNPEP1, XPNPEP3, ZBTB1, ZBTB16, ZBTB4,
ZBTB7B, ZDHHC3, ZHX2, ZHX3, ZNF174, ZNF318

Genes annotated directly: enables, IEA; ISS (5):
CCDC66, MYH9, PLD6, TPI1, UCP2

Genes annotated directly: enables, ISS (7):
- APOA1 (apolipoprotein A1)
- GUCY2D (guanylate cyclase 2D, retinal)
- TLR9 (toll like receptor 9)
- PDGFB (platelet derived growth factor subunit B)
- HSPB1 (heat shock protein family B (small) member 1)
- DAXX (death domain associated protein)
- BIRC5 (baculoviral IAP repeat containing 5)

Genes annotated directly: enables, ISS; IEA (4):
- CLCN1 (chloride voltage-gated channel 1)
- CLN6 (CLN6 transmembrane ER protein)
- FUT9 (fucosyltransferase 9)
- PLN (phospholamban)
